Organism: Mus musculus
Source: MSigDB 2026.2.Mm, Mammalian Phenotype Ontology

Members (10):
Fuz Gli2 Hhat Ift122 Intu Mbd4 Pax6 Rnf220 Shh Zc4h2

Gene list: MP_ABNORMAL_VENTRAL_INTERNEURON_3_MORPHOLOGY
any structural anomaly of the ventral interneurons that are glutamatergic, predominantly project contralaterally and caudally, form connections with V1, V2 and lamina VIII interneurons, and are characterized by expression of Nkx2-2, Nkx601, Ngn3, and Sim1
Exact source: MP:0021105
